# FOXD3 (forkhead box D3)

Organism: Homo sapiens
Source: ChEA3 tissue library, urinary
Content: genes co-expressed with the factor in samples of this tissue

Co-expressed genes (300):
ENHO, PRAC2, KCNQ2, FHL1, C3orf80, UBE2Q2P6, RFPL3S, SLC39A12, HSPA14, RP11-345F18.1, SEMG1, AP005242.1, BMS1, GOLGA2P2Y, RBMY2AP, UBE2Q2P11, ULK4P3, KRT8P47, CEACAM20, RP11-613H2.1, RBMY2BP, OR5BT1P, KRT18P60, DEFB131A, SYNM,
RP13-228J13.10, CDX1, SERPINA15P, RP11-231I13.2, ITLN2, RBMY2CP, RBMY2DP, SUV39H1, IL21, RP11-98L5.5, PPP1R2P4, OSTN, LMOD1, CSPG4P5, FAM90A2P, CPLX3, RP11-481A20.10, RP11-433C9.3, OBI1, RBAK-RBAKDN, RP11-74M13.6, AF001550.9, ANKRD20A18P, RP11-632K20.2, CASP8AP2,
LMAN1L, RP11-145E5.5, CADM3, RBMY2NP, DRC11L, HMGN2P19, SERTM2, RP11-481L19.3, MAZ, OR8T1P, OR7E101P, FAM74A3, RP11-342A23.1, CTC-490E21.12, TRGV4, AL135791.1, PAGE2B, RP11-179A10.3, NRG2, AC090774.2, PRMT2IP, RP1-300I2.3, ATP8A2P1, ZNF512, RP11-741G21.1,
NPIPB1P, RIMS4, RP11-248C1.3, RP11-15B24.3, ULK4P1, PRPH, KCNJ4, RP11-403I13.4, RP11-192N10.2, RP11-454P7.3, ACSM4, ELOA, ZNF629, RP11-481L19.2, OR8B1P, RP11-241I20.4, TDH, RP5-944M2.4, MYL9, AL365273.1, SVIL2P, MS4A15, IFITM4P, DES, OR7E12P,
TUBB8P11, RPS7P1, RTP1, RP11-1221G12.2, ARHGEF25, RPL13AP25, KIZ, SKOR1, GFOD3P, ZCCHC18, RAB44, FBXL22, AC009491.2, OR8B10P, RP1-37E16.12, NPY2R, CTD-2207L17.1, TRGV5, C17orf58, CTD-2547E10.6, CSPG4P11, PRMT5, RPL7P42, NUP210P3, TRAJ53,
DEFB109A, MANEAL, MDC1, RP11-686G8.1, INHCAP, RPSAP41, RP11-132M7.2, RPL13AP7, RP11-672F9.1, CICP4, ZNF550, NBPF5P, ZKSCAN2, RP11-175I6.1, PARP16, FAM90A1, TRBV27, RBMY2EP, RP11-98L12.2, RP11-844P9.2, RP11-231C14.6, CSPG4, TSLP, TAF5L, RP11-478C6.2,
RP11-1277A3.2, POLR1E, OR8B6P, MRPL35P2, RP11-344E13.1, AC087499.9, ULK4P2, HMGN2P20, JPH3, DEFB109B, RP11-404P21.9, RP11-551L14.8, CIDEC, RPS10, REREP1Y, L3MBTL2, RP11-69H7.2, LARP6, ISL2, IQCC, RP11-212D3.2, CCDC150P1, KRTAP5-10, AC016991.1, SYP,
NBPF7P, SHISA6, CSAG2, AGAP14P, TRAV8-3, PARG, CTD-2116N17.1, OR7E13P, PHF24, ATE1OSP, SNUPN, AC005779.2, RSU1P3, RP11-506K19.1, BEND3P3, EOLA2, RP3-370M22.8, RP11-55J15.2, SSPN, KLHL42, UBE2L2, CH17-13I23.3, RAB28P5, DPYSL5, RP4-809F18.1,
GPR79P, RP11-529I21.2, CERS1, RP11-91K8.4, SEMG2, SERGEF, ZNF536, HCG22, RRP7A, FAM166AP3, CLVS2, KDM8, C5orf34, CTC-295J13.3, MYOT, HMGN2P15, HSFY2, RP11-401E9.3, FZD9, ZNF23, RRN3P2, RP11-303G3.6, RP3-461F17.3, RP11-472I20.5, PIK3R6,
MRPS31P4, TEX21P, BMS1P3, EMC9, PRIM2, FAM86HP, AC011295.1, SRD5A2, HDAC3, GFER, MBL3P, PTMAP4, ORC3, GEMIN4, TBC1D26, ZNF337, SP9, NKX2-5, PARP4P3, AC131097.4, DUXAP8, GUSBP6, ZIC2, RP11-81A22.5, RP13-33H18.1,
WDR24, CT83, RP11-611L7.2, TBCE, HMCN2, AGAP10P, RFPL1, MED27, CTD-3138B18.4, YY1, ZNF174, RP11-12A20.11, FKBP4, CHRFAM7A, OR51C1, TSSK1B, ANKRD20A9P, ARID3B, FGF10, RIOX1, VIPR2, CTC-250P20.2, HAND2, ISL1, ILK,
RPL23AP53, HMGN2P30, EEF2KMT, PELP1, RP11-763B22.3, NOP14, ZRANB1, ANO5, CENPV, RPL23AP2, GARIN4, AC243587.1, HMGN2P5, PFN1P6, CCNF, GOLGA8M, TTC23, WDR77, TRGV2, RP11-402G3.3, PA2G4, HSD17B6, DCP1A, CHSY3, RP11-212P7.1
